Organism: Mus musculus
Source: Alliance of Genome Resources curated wild-type expression
Aspect: anatomical structure
Further genes annotated only to more specific terms: 13295

Genes expressed here (20):
- Bmp4 (bone morphogenetic protein 4): (TS19, RNA in situ) PMID:30714224
- Fras1 (Fraser extracellular matrix complex subunit 1): (TS22, RNA in situ) PMID:23221805
- Frem2 (Fras1 related extracellular matrix protein 2): (TS22, RNA in situ) PMID:23221805
- Hdac1 (histone deacetylase 1): (TS28, RT-PCR) PMID:28028172
- Hdac10 (histone deacetylase 10): (TS28, RT-PCR) PMID:28028172
- Hdac11 (histone deacetylase 11): (TS28, RT-PCR) PMID:28028172
- Hdac2 (histone deacetylase 2): (TS28, RT-PCR) PMID:28028172
- Hdac3 (histone deacetylase 3): (TS28, RT-PCR) PMID:28028172
- Hdac4 (histone deacetylase 4): (TS28, RT-PCR) PMID:28028172
- Hdac5 (histone deacetylase 5): (TS28, RT-PCR) PMID:28028172
- Hdac6 (histone deacetylase 6): (TS28, RT-PCR) PMID:28028172
- Hdac7 (histone deacetylase 7): (TS28, RT-PCR) PMID:28028172
- Hdac9 (histone deacetylase 9): (TS28, RT-PCR) PMID:28028172
- Mc1r (melanocortin 1 receptor): (TS21, RNA in situ) PMID:29316344
- Ncor2 (nuclear receptor co-repressor 2): (TS21, RNA in situ) PMID:10097068
- Rybp (RING1 and YY1 binding protein): (TS13, immunohistochemistry) PMID:39676794
- Sall4 (spalt like transcription factor 4): (TS13, RNA in situ) PMID:30401915; (TS13, knock-in reporter) PMID:30401915
- Sim1 (single-minded family bHLH transcription factor 1): (TS17, RNA in situ) PMID:8812055
- T (brachyury, T-box transcription factor T): (TS13, RNA in situ) PMID:21554866; (TS13, RNA in situ) PMID:34887431
- Wnt3 (WNT family member 3): (TS13, RNA in situ) PMID:21554866

Structure: body region
Identifier: EMAPA:36031
Parent terms: part of embryo; part of mouse
Child terms with annotated genes: tail bud (85); trunk (3508); head (12839); neck (27); craniocervical region (12842); appendage (5005); limb primordium (1105); aorta-gonad-mesonephros (1363); caudal lateral epiblast (4)
